# Congenital bile acid synthesis defect type 4

Organism: Homo sapiens
Source: Orphanet rare diseases and associated genes

Congenital bile acid synthesis defect type 4 (BAS defect type 4) is an anomaly of bile acid synthesis characterized by mild cholestatic liver disease, fat malabsorption and/or neurological disease.

Associated genes (1):
- AMACR (alpha-methylacyl-CoA racemase): disease-causing germline mutation(s), PMID:18577977

Identifier: ORPHA:79095
Parent terms: is a Disorder of peroxisomal alpha-, beta- and omega-oxidation; is a Congenital bile acid synthesis defect; is a Rare hereditary metabolic disease with peripheral neuropathy
